Organism: Candida albicans SC5314
Source: Gene Ontology annotations
Aspect: biological process
Evidence codes: IBA biological aspect of ancestor

Genes annotated directly: involved in, IBA (4):
- CDC11 (septin)
- INT1 (Int1p)
- SEP7 (septin)
- SPR28 (Spr28p)

GO term: protein localization to bud neck
A process in which a protein is transported to, or maintained at, a location within a cellular bud neck.
Identifier: GO:0097271
Synonyms: protein localisation to bud neck; protein localization to cellular bud neck
Parent terms: is a intracellular protein localization
